# ABarap

Organism: Caenorhabditis elegans
Source: Alliance of Genome Resources curated wild-type expression

embryonic cell

Genes expressed here (20):
- ceh-13 (Homeobox protein ceh-13): (Nematoda Life Stage, immunohistochemistry) PMID:9334268; (Nematoda Life Stage, immunohistochemistry) PMID:10068646; 1 more
- ceh-43 (Homeobox domain-containing protein;Homeobox protein ceh-43): (Nematoda Life Stage, in situ reporter) PMID:11747075
- cnd-1 (Neurogenic differentiation factor 1): (Nematoda Life Stage, in situ reporter) PMID:18587405; (Nematoda Life Stage, in situ reporter) PMID:10976055
- egl-18 (Putative transcription factor egl-18): (Nematoda Life Stage, in situ reporter) PMID:11532911
- elt-6 (Transcription factor elt-6): (Nematoda Life Stage, in situ reporter) PMID:11532911
- glp-1 (glp-1/Notch intracellular domain): (Nematoda Life Stage, immunohistochemistry) PMID:8168128
- inx-3 (Innexin-3): (Nematoda Life Stage, immunohistochemistry) PMID:12679112
- mes-3 (Polycomb protein mes-3): (Nematoda Life Stage, immunohistochemistry) PMID:11729149
- mrg-1 (Mortality factor related protein 1): (Nematoda Life Stage, immunohistochemistry) PMID:17215300
- nhr-2 (Nuclear hormone receptor family member nhr-2): (Nematoda Life Stage, in situ reporter) PMID:9133437; (Nematoda Life Stage, immunohistochemistry) PMID:9133437
- plp-1 (Transcriptional activator plp-1): (Nematoda Life Stage, immunohistochemistry) PMID:19084000
- ref-1 (Regulator of fusion ref-1): (Nematoda Life Stage, in situ reporter) PMID:16376329
- scc-1 (Sister chromatid cohesion protein 1): (Nematoda Life Stage, immunohistochemistry) PMID:12808038
- sdz-33 (F-box associated domain-containing protein sdz-33): (Nematoda Life Stage, in situ reporter) PMID:15581881
- sdz-36 (SKN-1 Dependent Zygotic transcript): (Nematoda Life Stage, in situ reporter) PMID:15581881
- sdz-4 (F-box domain-containing protein): (Nematoda Life Stage, in situ reporter) PMID:15581881
- sun-1 (Sun domain-containing protein 1): (Nematoda Life Stage, immunohistochemistry) PMID:15100407
- tbx-37 (T-box protein 37): (Nematoda Life Stage, in situ reporter) PMID:15056620
- tbx-38 (T-box protein 38): (Nematoda Life Stage, in situ reporter) PMID:15056620; (Nematoda Life Stage, immunohistochemistry) PMID:15056620
- unc-40 (Netrin receptor unc-40): (Nematoda Life Stage, in situ reporter) PMID:8861903

Identifier: WBbt:0005903
Parent terms: is a embryonic cell
